Organism: Danio rerio
Source: Gene Ontology annotations
Aspect: biological process
Evidence codes: IBA biological aspect of ancestor

Genes annotated directly (1):
- nudt7 (nudix (nucleoside diphosphate linked moiety X)-type motif 7): involved in, IBA

GO term: coenzyme A catabolic process
The chemical reactions and pathways resulting in the breakdown of coenzyme A, 3'-phosphoadenosine-(5')diphospho(4')pantatheine, an acyl carrier in many acylation and acyl-transfer reactions in which the intermediate is a thiol ester.
Identifier: GO:0015938
Synonyms: CoA catabolism; coenzyme A breakdown; coenzyme A catabolism; coenzyme A degradation
Parent terms: is a coenzyme A metabolic process; is a sulfur compound catabolic process; is a purine-containing compound catabolic process; is a nucleoside phosphate catabolic process
